NONMMUG037560
Mus musculus, miEAA, NPInter mature

microRNAs (4):
mmu-miR-141-3p mmu-miR-200a-3p mmu-miR-379-5p mmu-miR-411-3p
